Organism: Mus musculus
Source: Enrichr library ENCODE Histone Modifications 2015
Set type: genes marked by a histone modification in a cell type, from ChIP-seq
Resource: http://genome.ucsc.edu/ENCODE/downloads.html

Genes (2672):
1110065P20Rik, 1500009L16Rik, 1500015A07Rik, 1600014C23Rik, 1600029I14Rik, 1700003D09Rik, 1700003E16Rik, 1700003M07Rik, 1700008J07Rik, 1700012D01Rik, 1700016H13Rik, 1700017G19Rik, 1700018L02Rik, 1700022H16Rik, 1700030J22Rik, 1700037C18Rik, 1700064M15Rik, 1700065D16Rik, 1700066M21Rik, 1700113A16Rik, 1810030O07Rik, 1810034E14Rik, 1810053B23Rik, 2210408F21Rik, 2310034G01Rik,
2310069G16Rik, 2410002F23Rik, 2510009E07Rik, 2610020C07Rik, 2610524H06Rik, 2700049A03Rik, 2810001G20Rik, 2810002D19Rik, 2810047C21Rik1, 2810403D21Rik, 2810405F15Rik, 2810429I04Rik, 3110001I22RIK, 3110021A11Rik, 3110040N11Rik, 3110045C21Rik, 3110056K07Rik, 3300005D01Rik, 4732416N19Rik, 4833417C18Rik, 4921504E06Rik, 4921536K21Rik, 4930412C18Rik, 4930429F24Rik, 4930433N12Rik,
4930455D15Rik, 4930513N10Rik, 4930520O04Rik, 4930522O17Rik, 4930525G20Rik, 4930544D05Rik, 4930550C14Rik, 4930555B11Rik, 4930563E22Rik, 4930579K19Rik, 4931419H13Rik, 4933405L10Rik, 4933427E11Rik, 4933431E20Rik, 5031439G07Rik, 5330413P13Rik, 5430402O13Rik, 5730409E04Rik, 5730522E02Rik, 5830454E08Rik, 6230400D17Rik, 6430571L13Rik, 8430429K09Rik, 9230116N13Rik, 9330159M07Rik,
9430038I01Rik, 9930012K11Rik, A130010J15Rik, A330035P11Rik, A330041J22Rik, A530088E08Rik, A630066F11Rik, A630077J23Rik, A730056A06Rik, A930001C03Rik, A930011G23Rik, A930016O22Rik, A930018P22Rik, AA414768, Aadat, Aasdh, Aasdhppt, Abca5, Abcb8, Abcc10, Abcc4, Abcd1, Abcd4, Abcf2, Abcg2,
Abhd1, Abhd13, Abhd17b, Abhd3, Abhd4, Ablim2, Acad8, Acads, Accs, Ace, Aco1, Acot12, Acox3, Acp2, Acsf2, Acss3, Actr1a, Actr2, Actr3b, Acvr1, Acvr2b, Acyp2, Adam12, Adam15, Adam17,
Adam22, Adam9, Adamts14, Adamts20, Adamts5, Adarb1, Adat1, Adck1, Adcy5, Adgrg2, Adgrg6, Adh5, Adora2b, Adprm, Aebp2, Afdn, Aftph, Agbl4, Agbl5, Agl, Ago4, Agrn, Ahcyl2, Ahsa1, AI317395,
AI429214, AI837181, AI987944, Aif1l, Aifm1, Aifm3, Aimp1, Aimp2, AK129341, Ak3, Ak7, Akap19, Akap5, Akap8, Akr1b1, Akr1b10, Akr1e1, Aldh16a1, Aldh1a2, Aldh3a2, Aldh5a1, Alg10, Alg2, Alg3, Alg8,
Alg9, Alkbh3, Alox15, Als2cl, Alyref2, Amacr, Amdhd1, Amigo1, Amn1, Anapc4, Angel1, Ankef1, Ankfy1, Ankra2, Ankrd11, Ankrd13d, Ankrd28, Ankrd29, Ankrd35, Ankrd37, Ankrd40, Ankrd42, Anks1, Anks6, Anpep,
Antkmt, Antxr2, Anxa3, Ap1ar, Ap1b1, Ap3b1, Ap3m1, Ap3s1, Ap5b1, Apba1, Apex2, Aph1b, Apip, Apobec1, Appl1, Aqp8, Arap2, Arfgef1, Arfgef3, Por, Arg2, Arhgap19, Arhgap20, Arhgap28, Arhgap31,
Arhgap9, Arhgef10, Arhgef16, Arhgef28, Arhgef37, Arhgef7, Arid1a, Arid4a, Arl6, Armc10, Armc2, Armc3, Armcx5, Armh3, Armh4, Arpc4, Arpin, Arxes1, Arxes2, As3mt, Asb13, Asb7, Ascl4, Asic4, Atat1,
Atf3, Atf7ip2, Atg10, Atg12, Atg16l1, Atg5, Atg7, Atg9a, Atoh7, Atp13a3, Atp2a3, Atp2b1, Atp2c1, Atp5if1, Atp5mc2, Atp5pd, Atp6v0e2, Atp8b5, Atp9a, Atpaf2, Atraid, Atrip, Atrnl1, AU040320, AV051173,
Avpi1, AW209491, AW554918, B130034C11Rik, B230319C09Rik, B330016D10Rik, B3galnt1, B4galnt3, B4galnt4, Bad, Bag4, Bambi-ps1, Batf3, BB557941, Bbs1, Bbs10, Bbs7, BC002163, BC005624, BC005764, BC023829, BC026590, BC037032, BC048403, BC051142,
BC055324, BC090627, Bcam, Bcas3, Bckdha, Bcl2, Bcl2l11, Bcl6, Bend5, Bet1l, Bhlha15, Bik, Blcap, Bloc1s3, Bltp1, Bltp3b, Blzf1, Bmal1, Bmf, Bmp8b, Bmper, Bmpr1a, Bms1, Bnip1, Bola1,
Bola2, Boll, Bora, Borcs8, Bpnt1, Brat1, Brd10, Brix1, Brwd1, Brwd3, Bsn, Bspry, Bst2, Btbd9, Btn2a2, Bzw1, Bzw2, C030016D13Rik, C030037D09Rik, C1ql1, C1qtnf6, C1ra, C2cd4c, Ca12, Ca13,
Ca3, Ca5b, Ca8, Cabyr, Cacna1g, Cacnb1, Cadm4, Cadps2, Camk1, Camk2n1, Camk2n2, Camkmt, Cand2, Cant1, Capg, Card19, Carinh, Carmil1, Carmil3, Carns1, Casd1, Caskin1, Cass4, Cast, Castor2,
Casz1, Cav2, Cblc, Cbll1, Cbln1os, Cbr3, Cbx8, Cc2d1a, Ccdc112, Ccdc138, Ccdc141, Ccdc15, Ccdc158, Ccdc18, Ccdc181, Ccdc28a, Ccdc39, Ccdc40, Ccdc50, Ccdc6, Ccdc66, Ccdc88a, Ccdc91, Ccnb1ip1, Ccnd2,
Ccng1, Ccnj, Ccno, Ccpg1, Ccser2, Cct3, Cct8, Cd1d1, Cd248, Cd37, Cd83, Cdc123, Cdc14b, Cdc40, Cdc50a, Cdca8, Cdk10, Cdk14, Cdk16, Cdk19, Cdk20, Cdk5r1, Cdk5rap1, Cdkl2, Cdkl5,
Cdkn2b, Cdkn2c, Cds1, Cdyl2, Celf5, Celf6, Celsr2, Cenpk, Cenpn, Cenpu, Cep112, Cep164, Cep19, Cep192, Cep250, Cep55, Cep68, Cep72, Cep83, Cep83os, Cep89, Cerkl, Cerox1, Cers2, Cert1,
Cfap100, Cfap206, Cfap263, Cfap299, Cfap410, Cfap44, Cfap47, Cfap58, Cfap69, Cfap74, Cfap91, Cggbp1, Cgref1, Ch25h, Chchd1, Chchd4, Chchd7, Chd6, Cherp, Chkb, Chlsn, Chmp4c, Chn1, Chn2, Chrd,
Chrm4, Chst3, Ciapin1, Ciart, Cib2, Cidea, Cimip5, Cip2a, Cirsr, Cisd3, Ciz1, Ckap4, Clasp1, Clca1, Cldn23, Clgn, Clhc1, Clmb, Clock, Clpp, Clpx, Clstn1, Clstn2, Cmss1, Cmtm3,
Cmtr2, Cmya5, Cnih2, Cnr1, Cntrob, Coa7, Cobll1, Cog5, Cog8, Col11a1, Col1a2, Col23a1, Col27a1, Col4a1, Col4a2, Col4a5, Commd10, Commd2, Commd3, Cops3, Cops8, Coq3, Coq7, Coro1c, Cox10,
Cox15, Cox18, Cox20, Cplane1, Cplane2, Cpne2, Cpne8, Cpsf4, Cpsf7, Cpt1b, Cptp, Cpxm1, Cracdl, Creb3l1, Creb5, Crebbp, Crip1, Cript, Crisp2, Crocc, Csgalnact1, Csnk1e, Csnk1g1, Cspg4, Cstad,
Cstpp1, Ctnna2, Ctr9, Ctsc, Ctso, Cuedc1, Cul9, Cuta, Cutc, Cwc15, Cxcl10, Cyb561, Cyb5b, Cybrd1, Cyld, Cyp27a1, Cyp2j6, Cyp2r1, Cyp2s1, Cyp2u1, Cyp39a1, Cyp4f13, Cyp4f16, Cyp4f17, Cyp4f39,
Cyp4f41-ps, Cyp4v3, Cyp7b1, Cytip, Czib, D130017N08Rik, D130043K22Rik, D17H6S53E, D330023K18Rik, D5Ertd605e, D630045J12Rik, D930020B18Rik, Dach2, Dad1, Dagla, Daw1, Dcaf1, Dcaf6, Dcph1, Dctn3, Dcun1d3, Ddb1, Ddit4, Ddx20, Ddx28,
Ddx42, Ddx5, Ddx50, Ddx56, Ddx59, Ddx60, Decr1, Decr2, Dennd1b, Dennd6b, Depdc5, Deptor, Derl3, Desi1, Dgka, Dgkh, Cit, Dhodh, Dhps, Dhtkd1, Dhx30, Dhx38, Dipk1a, Dipk1b, Dipk2a,
Dis3, Disc1, Disp2, Dixdc1, Dkkl1, Dlec1, Dlgap3, Dlgap4, Dlx1, Dmac2, Dmxl2, Dna2, Dnaaf3, Dnaaf4, Dnah7a, Dnai3, Dnai4, Dnaja2, Dnaja3, Dnajc18, Dnajc6, Dnal1, Dnm1, Dnph1, Doc2a,
Dock3, Dock4, Dock6, Dok7, Dolk, Dpcd, Dph3, Dph5, Dpp8, Dpy19l3, Dpy19l4, Dpysl2, Dpysl3, Dpysl5, Dram1, Dst, Dtd2, Dtl, Dtnb, Dtwd2, Dtx3, Dtx3l, Dubr, Dus2, Dus4l,
Dusp14, Dusp15, Dusp16, Dusp18, Dusp19, Dusp22, Dusp23, Dusp3, Dusp4, Dusp5, Dydc1, Dync2h1, Dync2i1, Dynlt2b, Dyrk2, E130018N17Rik, E130102H24Rik, E4f1, Ears2, Ebag9, Ebpl, Echdc2, Echdc3, Ecsit, Edem3,
Eef1akmt1, Eef1akmt2, Eef1b2, Eefsec, Efemp1, Efemp2, Efhc1, Efnb2, Efr3a, Efr3b, Eftud2, Egflam, Egr1, Ehbp1, Ehd2, Ehhadh, Eif2b1, Eif2d, Eif2s3y, Eif3j1, Eif3j2, Elac1, Elapor2, Elmod2, Elmod3,
Elovl4, Elp1, Elp2, Elp4, Elp5, Emb, Emc3, Emc9, Emid1, Eml6, Emsy, Enkd1, Eno4, Enox1, Enpp4, Enpp5, Entpd6, Entpd8, Entr1, Entrep1, Entrep3, Ep300, Epb41l1, Epb41l4b, Epb41l5,
Epg5, Epha3, Epha4, Ephb2, Ephx4, Erap1, Erbb4, Erc1, Ercc3, Ercc5, Ercc6l2, Ercc8, Erg28, Ergic1, Ergic2, Ergic3, Eri2, Eri3, Erlec1, Erln, Erp29, Erp44, Esf1, Espn, Esr1,
Esrp2, Esrra, Esyt1, Etf1, Etfb, Etfdh, Ethe1, Etnk2, Ets2, Etv4, Eva1c, Evpl, Exd2, Exo5, Exoc3l4, Exoc7, Exoc8, Exosc1, Exosc10, Exosc5, Exosc7, Extl2, F3, F630206G17Rik, Fa2h,
Faap20, Faap24, Fads2, Fahd1, Faim, Fam114a1, Fam120b, Fam124a, Fam151b, Fam167a, Fam168a, Fam171b, Fam184a, Fam184b, Fam199x, Fam228b, Fam234a, Fam241b, Fam3a, Fam53a, Fam78b, Fam98c, Fanca, Fancd2, Fancm,
Far1, Farp2, Fastkd3, Fat4, Faxc, Fbln5, Fbln7, Fbxl12os, Fbxl16, Fbxl18, Fbxl21, Fbxl8, Fbxo10, Fbxo11, Fbxo16, Fbxo17, Fbxo25, Fbxo32, Fbxo4, Fbxo43, Fbxo46, Fbxo47, Fbxo48, Fbxw11, Fbxw9,
Fchsd1, Fchsd2, Fdxacb1, Fdxr, Fendrr, Fgd3, Fgfr1op2, Fggy, Fhip1b, Fhl1, Fhod1, Fhod3, Fibcd1, Fibp, Fign, Firre, Fkbp15, Flad1, Fli1, Flot1, Fmn1, Fmnl1, Fmo5, Fnbp1l, Fndc3a,
Fndc5, Fosl2, Foxd2, Foxm1, Foxred1, Fra10ac1, Frem2, Frmd5, Frmpd1, Fsd1l, Fsip1, Fto, Ftsj3, Fubp1, Fut4, Fuz, Fzd10, Fzd4, Fzd6, Fzd8, Gabpa, Azin2, Gal3st1, Galnt11, Galnt12,
Galnt6, Gapdh, Gatm, Gbp2, Gca, Gchfr, Gdap2, Gdf9, Gfm2, Gfod2, Ggct, Ggh, Ggnbp1, Ghdc, Gid4, Gipc2, Gipc3, Gkap1, Glb1l2, Gle1, Gli2, Glis2, Glod4, Glrb, Gls2,
Glt28d2, Glt8d1, Cycs, Gm10190, Gm10548, Gm11837, Gm13034, Gm13287, Gm13289, Gm13290, Gm14379, Gm15787, Gm16386, Gm16548, Gm16675, Gm16894, Gm16897, Gm1943, Gm20257, Gm20324, Gm20556, Gm21057, Gm266, Gm3716, Gm5134,
Gm5141, Gm5547, Gm6644, Gm9776, Gm9899, Gmds, Gna15, Gnai3, Gnaq, Gnaz, Gnb4, Gng4, Gng7, Gnl1, Gnl3, Gnl3l, Golga1, Golga2, Golga3, Golm2, Gp1ba, Gpalpp1, Gpat3, Gpatch3, Gpatch4,
Gpc5, Gphn, Gphr, Gpr107, Gpr108, Gpr137b, Gpr160, Gpr176, Gpr3, Gpr37, Gpr4, Gpr75, Gprasp1, Gprasp3, Gprc5a, Gprin1, Gprin3, Gpx3, Gpx7, Gramd1b, Gramd2b, Grb14, Grik4, Grin2d, Grip1,
Grk3, Grk4, Gsdmd, Gsdme, Gstm7, Gsto2, Gtf2e1, Gtf2f1, Gtf2h1, Gtf2h5, Gtpbp4, Gucy1a2, Gxylt2, Gyg1, Gys1, Gzf1, H2-D1, H2-L, H2-T22, H2bc27, H2bc6, H3c11, H3c13, Hacd4, Hacl1,
Hadhb, Harbi1, Hbb-bh1, Hbb-bh2, Hbb-y, Hcls1, Hdac3, Hdac6, Hdac8, Hdhd2, Hdhd5, Hectd2, Helq, Hemk1, Herc1, Hes2, Hexim2, Heyl, Hfm1, Hgsnat, Higd2a, Hikeshi, Hinfp, Hint2, Hip1,
Hivep2, Hivep3, Hkdc1, Hltf, Hmgcll1, Hmgn1, Hmgn2, Hmgxb3, Hnf4g, Hnrnpab, Hnrnpl, Homer3, Homez, Hook1, Hormad2, Hps5, Hpse, Hrh3, Hs3st1, Hs3st6, Hs6st3, Hsd11b2, Hsd17b10, Hsd17b12, Hsdl2,
Hsp90aa1, Hsp90ab1, Hsp90b1, Hspa2, Htr7, Htra2, Htt, Hunk, Huwe1, Hyal3, Hycc2, Hyi, Ica1l, Icmt, Icosl, Idh3b, Idh3g, Idnk, Ifit1bl2, Ifnlr1, Ifnz, Ift172, Ift22, Ift27, Ift38,
Ift52, Ift56, Ift70b, Ift74, Ift88, Igsf10, Igsf11, Igsf9, Igsf9b, Ik, Ikzf4, Il10rb, Il11ra1, Il12rb2, Il1rap, Il20ra, Il27ra, Il4ra, Il6st, Ilf2, Immp1l, Immt, Impa2, Inava, Ing2,
Inpp1, Inpp5a, Insl6, Insyn1, Ints12, Ints13, Ints7, Intu, Invs, Ipo8, Ipo9, Iqcb1, Iqgap2, Irak1bp1, Irak4, Ireb2, Irf2, Irf2bp1, Irgq, Irx3, Isg15, Isl1, Isl2, Islr2, Ism1,
Isoc1, Isyna1, Itfg1, Itgb3bp, Itpr2, Jagn1, Jam3, Jmjd1c, Jmjd4, Kank1, Kank4, Kash5, Kat8, Katnal2, Katnb1, Kbtbd12, Kbtbd4, Kcnb1, Kcnh2, Kcnh4, Kcnip1, Kcnj10, Kcnj11, Kcnj2, Kcnj4,
Kcnj8, Kcnk12, Kcnk16, Kcnq4, Kctd10, Kctd13, Kctd21, Kdm1b, Kdm2b, Kdm8, Khk, Kif17, Kif19a, Kif3a, Kif5c, Kif6, Kif9, Kifap3, Kirrel3, Kis2, Sco1, Klc1, Klc3, Klf15, Klf8,
Klhdc1, Klhl13, Klhl15, Klhl17, Klhl2, Klhl26, Klhl32, Klrg2, Kmt2a, Krabd3, Kremen1, Krtcap2, Krtcap3, Ksr2, Kyat3, L2hgdh, L3mbtl1, Lacc1, Lamc1, Large2, Larp6, Lca5, Lclat1, Ldhd, Lekr1,
Leprotl1, Letmd1, Lgalsl, LHFP, Lhfpl3, Lhpp, Liat1, Lin7b, Tgs1, Lix1l, Lman2l, Lmbr1, Lmbrd1, Lmf2, Lmln, Lmo7, Lmtk3, Lnx2, LOC100503496, Loxl2, Lpar1, Lpar2, Lpar4, Lpar5, Lrat,
Lrfn1, Lrguk, Lrig1, Lrig2, Lrmda, Lrp12, Lrp2, Lrrc27, Lrrc41, Lrrc49, Lrrc61, Lrrc73, Lrrc75a, Lrrc8e, Lrrk1, Lrrk2, Lsm5, Lsr, Ltbp2, Lurap1, Luzp1, Lxn, Lypd6, Lyrm2, Lyrm7,
Lysmd2, Macrod2, Mad1l1, Madd, Mageh1, Magohb, Malt1, Man2c1, Mansc1, Map1a, Map1b, Map2, Map3k11, Map3k14, Map3k15, Map3k3, Map3k5, Map3k7, Map3k9, Map9, Mapk11, Mapk15, Mapk4, Mapk8ip1, Mapkbp1,
Mapre3, Marchf5, Marchf6, Marchf7, Marchf9, Mark1, Mark4, Mars1, Mast4, Matcap2, Matk, Matn3, Mboat1, Mboat7, Mc5r, Mcam, Mcat, Mcc, Mccc2, Mcrs1, Mctp2, Mcts1, Mcur1, Mdm2, Me2,
Me3, Meaf6, Med17, Med8, Med9, Mef2b, Megf6, Mei4, Meiob, Mettl1, Mettl13, Mettl17, Mettl18, Mettl21a, Mettl3, Mettl8, Mfap3l, Mfn1, Mgarp, Mgat3, Mgat4b, Mgmt, Mib2, Micu3, Mid1ip1,
Mier1, Mier3, Mif4gd, Miga1, Mindy1, Mindy4, Mipep, Mir1893, Mir1894, Mir1905, Mir199a-2, Mir3091, Mir330, Mir375, Mir3968, Mir423, Mir503hg, Mir5123, Mir5133, Mir682, Mir692-1, Mir762, Mir93, Mirlet7i, Mitf,
Mixl1, Mkln1, Mkln1os, Mkrn1, Mks1, Mlf2, Mlh3, Mlkl, Mllt3, Mllt6, Mlx, Mmaa, Mmab, Atr, Mmgt2, Mmp11, Mme, Mmp19, Mmp25, Mmp28, Mocos, Mocs2, Mok, Morf4l1-ps1, Mpdz, Mphosph10,
Mphosph9, Mpi, Mprip, Mpv17, Mpv17l, Mpzl1, Mpzl3, Mri1, Mrm3, Mrpl1, Mrpl14, Mrpl15, Mrpl2, Mrpl32, Mrpl46, Mrps10, Mrps11, Mrps16, Mrps18c, Mrps23, Mrps27, Mrrf, Mrtfa, Mms19, Msantd2,
Msh3, Msl3l2, Msrb2, Msrb3, Msto1, Mtap, Mthfs, Mthfsd, Mtmr7, Mttp, Mturn, Mtus1, Mtus2, Mtx1, Mtx3, Mxd4, Mxra7, Mycbpap, Myef2l, Mynn, Myo5a, Myo5b, Myo6, Myo9a, Myo9b,
Mzt1, Mzt2, N4bp2, N4bp2l1, Naa38, Naa50, Nabp1, Nae1, Nagk, Naip7, Nalf1, Nap1l3, Nat10, NAT6, Nat8f1, Nat8f4, Nat9, Nav1, Nbdy, Nbeal1, Ncam2, Ncaph2, Ncdn, Nck1, Nckap1l,
Nckap5l, Ncln, Ncoa1, Ncstn, Ndrg2, Ndufa13, Ndufa2, Ndufaf1, Ndufaf2, Ndufaf5, Ndufb5, Ndufb6, Ndufb9, Ndufs1, Ndufs3, Ndufs5, Ndufv1, Nebl, Necab1, Necab3, Nectin1, Nectin3, Nedd8, Nek3, Nek4,
Nenf, Neo1, Neurl1b, Neurl3, Neurl4, Nf1, Nfatc1, Nfatc2, Nfil3, Nfkbib, Nfkbie, Nfkbiz, Nfrkb, Nfs1, Nfya, Ngrn, Nhej1, Nhsl1, Nicn1, Nicol1, Nip7, Nipal2, Nipal3, Nipsnap3b, Nkapl,
Nkrf, Nmb, Nme2, Nme5, Nmt2, Noa1, Noc4l, Nod1, Nol10, Nol3, Arc, Nol6, Nop14, Nosip, Nox4, Noxa1, Npb, Npc2, Npdc1, Nphp3, Npl, Npr1, Npr2, Nptx1, Nptxr, Nqo1,
Nr2c1, Tec, Nr6a1, Nradd, Nrgn, Nrp1, Nrp2, Nrtn, Nsa2, Nsg1, Nsrp1, Nsun5, Nt5c, Nt5c2, Nt5dc3, Nt5e, Ntf5, Nthl1, Ntn1, Nuak1, Nucb2, Nudt10, Nudt18, Nudt19, Nudt5,
Nudt8, Numb, Nup188, Nup42, Nup50, Nxf1, Nxn, Nxpe4, Nxph3, Oas1b, Ociad2, Ocln, Odad4, Ofd1, Ogdhl, Ogg1, Olfm1, Olfml2a, Olfml2b, Olfml3, Oplah, Opn3, Or6d12, Orai2, Orc3,
Orc6, Os9, Osbp2, Osbpl3, Oser1, Osm, Otud7a, Otud7b, Oxnad1, Oxr1, Oxsm, Oxsr1, P2rx4, P2rx5, P2ry14, P2ry2, P4ha3, Pabpc4l, Paip2b, Papss2, Paqr4, Pard6a, Parg, Parp6, Particl,
Parvb, Patl1, Pbrm1, Pbx4, Pbxip1, Pcbp3, Pcbp4, Pccb, Pcdh19, Pcdhgb7, Pcif1, Pclo, Pcnp, Pcnx3, Pcnx4, Pcolce2, Pcp4l1, Pcsk7, Pdap1, Pdcd5, Pdcl3, Pde11a, Pde7a, Pde7b, Pdf,
Pdgfd, Pdk4, Pdp1, Pdss2, Peli3, Per2, Per3, Perp, Pex11a, Pex11g, Pex13, Pex5, Pex5l, Pex7, Pfdn2, Pfdn6, Pfkfb4, Pfn4, Pgap3, Pgap6, Pgd, Pigf, Pgls, Pgm3, Phf13,
Phf2, Phf21a, Phf8, Phka1, Phkb, Phospho2, Phtf1, Phtf2, Phyhipl, Pigb, Pigbos1, Pigg, Pigh, Pigp, Pigs, Pigt, Pigv, Pigx, Pigyl, Pih1d1, Pik3c2a, Pik3c3, Pim2, Pimreg, Pin1,
Pinx1, Pitx3, Pja2, Pkd1l3, Pkdrej, Pkia, Pkn2, Pla2g15, Pla2g7, Pla2r1, Plaa, Plagl1, Plau, Plbd1, Pld2, Plekha6, Plekhd1, Plekhf1, Plekhg6, Plekhh3, Plekho1, Plgrkt, Pllp, Plod3, Plpp2,
Plxna3, Pmaip1, Pmm1, Pmm2, Pmpca, Pms2, Pnck, Pnkd, Pnpla8, Pnrc2, Pold1, Poldip2, Pole, Poll, Polr1a, Polr3g, Polrmt, Pop1, Pop5, Pop7, Pou3f1, Pou4f1, Ppa1, Ppcs, Ppfibp1,
Ppic, Ppme1, Ppp1r13b, Ppp1r14a, Ppp1r16a, Ppp1r2-ps3, Ppp1r3c, Ppp1r3f, Ppp1r42, Ppp1r7, Ppp1r9a, Ppp2r5b, Ppp2r5c, Ppp4r1l-ps, Ppp4r4, Ppp6r3, Ppt1, Ppt2, Pqbp1, Pradc1, Praf2, Pramel12, Prcp, Prdm15, Prdm6,
Prelid2, Prelid3a, Prep, Prickle2, Prima1, Prkaa2, Prkaca, Prkce, Prkch, Prkci, Prkcq, Prkcz, Prkn, Prkra, Prkrip1, Prmt2, Prmt5, Prodh, Prox1, Prpf31, Prpf4, Prpsap1, Prr12, Prr14, Prr7,
Prss23, Prtg, Prxl2a, Prxl2b, Psen2, Psma6, Psmb9, Psme3ip1, Psmg1, Ptcd2, Ptch1, Ptch2, Pten, Tep1, Pgf, Ptgfrn, Ptk2, Ptpn12, Ptpn13, Ptpn14, Ptpn18, Ptpn21, Ptpn6, Ptrh1, Pum3, Pura,
Pus3, Pwwp3a, Pxmp2, Pxmp4, Pxt1, Pxylp1, Pygo1, Pyroxd2, Qng1, Qser1, Qtrt2, Rab10os, Rab11fip2, Rab11fip4, Rab11fip5, Rab13, Rab15, Rab19, Rab26, Rab27a, Rab30, Rab31, Rab36, Rab39a, Rab3a,
Rab3il1, Rab42, Rab8a, Rab9b, Rabl2, Rabl3, Rack1, Rad1, Rad51ap2, Rad54b, Radx, Rai14, Ranbp3l, Rap1gds1, Rap2b, Rap2c, Rapgefl1, Rara, Rarg, Rars2, Rasd1, Rasgef1c, Rasgrf2, Rasl10a, Rasl11b,
Rasl12, Rasl2-9, Rassf1, Rassf2, Rassf5, Rbbp9, Rbm4, Rbms2, Rbmxl1, Rbpms2, Rbx1, Rcan2, Rcan3, Rce1, Rcn3, Rdh13, Pan2, Rec114, Recql5, Reep3, Rel, Rell1, Rem1, Rem2, Retreg1,
Retsat, Rexo5, Rfc4, Rflnb, Rfx3, Rfx6, Rfx7, Rfx8, Rgl2, Rgs2, Rgs7, Rgs9, Rhod, Rhoh, Rhpn1, Ric3, Ric8b, Rictor, Rida, Rilp, Rimkla, Rimklb, Rims1, Rims4, Ripk1,
Ripply3, Rita1, Rmi1, Rmi2, Rnd1, Rnd2, Rnf113a1, Rnf157, Rnf182, Rnf185, Rnf2, Rnf31, Rnf34, Rpap1, Rpl14, Rpl28, Rpl36al, Rpl4, Rpp25, Rpp38, Rprl3, Rps13, Rps27a, Rps6, Rps6ka2,
Rps6kb1, Rps6kc1, Rps6kl1, Rpusd4, Rrm2b, Rrp12, Rsf1, Rsl1, Rsl1d1, Rsph3b, Rsph4a, Rsph9, Rspo3, Rspry1, Rsrc2, Rtkn2, Rtn2, Rtraf, Rufy2, Rusc1, Rusc2, Rwdd1, Rwdd2b, Rwdd4a, Rxylt1,
Ryr1, S1pr1, Sack1f, Sacm1l, Safb, Samd12, Samd4, Samd5, Samd9l, Samtor, Sanbr, Sarm1, Sarnp, Sart1, Sash1, Saxo6, Sbf2, Sbk1, Scarna2, Sccpdh, Scn5a, Scrib, Scrn3, Scube1, Scube2,
Scyl2, Sdha, Sdhaf2, Sdhaf3, Sdk1, Sdk2, Sdr39u1, Sec14l4, Sec22a, Selenof, Selenoh, Selenom, Selplg, Sema5a, Sema6c, Sema7a, Senp8, Septin11, Septin5, Septin9, Serac1, Serf1, Sergef, Serpinb6a, Serpinb6b,
Serpinb9, Serpine2, Sertad2, Sesn3, Sestd1, Setd1a, Setd5, Aig1, Sf3b1, Sfr1, Sfrp2, Sfrp4, Sp5, Sfxn3, Sgms1, Sgpl1, Sh2b1, Sh2d4a, Sh2d5, Sh3bp1, Sh3bp4, Sh3pxd2b, Shisa4, Shisa5, Shisal2a,
Shisal2b, Shkbp1, Shroom4, Siah1b, Sir2l1, Sirt4, Six5, Ska2, Slc12a2, Slc12a9, Slc13a5, Slc16a13, Slc16a9, Slc17a5, Slc17a7, Slc19a3, Slc1a1, Slc22a15, Slc22a21, Slc25a23, Slc25a26, Slc25a28, Slc25a30, Slc25a35, Slc25a4,
Slc25a40, Slc29a2, Slc2a10, Slc30a7, Slc31a1, Slc35b2, Slc36a4, Slc38a12, Slc38a6, Slc39a10, Slc39a6, Slc43a2, Slc47a1, Slc47a2, Slc49a4, Slc4a1ap, Slc4a4, Slc52a2, Slc60a1, Slc67a2, Slc7a7, Slc9a7, Slco2a1, Slco3a1, Slco4c1,
Slit2, Smagp, Smarcad1, Smg6, Smim10l2a, Smkr1-ps, Smpdl3b, Smu1, Smug1, Snai3, Snap29, Snap47, Snap91, Snapc1, Snapc3, Snhg11, Snora16a, Snora17, Snora21, Snora3, Snora64, Snora7a, Snord104, Snord110, Snord38a,
Snord65, Snord73b, Snrnp200, Snrnp40, Snupn, Snx13, Snx21, Snx32, Snx4, Sobp, Socs1, Socs4, Son, Sord, Sorl1, Sos2, Sowahb, Spag1, Spag6, Spata6l, Spata7, Spats1, Spats2, Spats2l, Specc1,
Spef1, Spef2, Spmap2l, Spmip4, Spr, Spred1, Spring1, Spryd3, Spsb1, Spsb2, Spsb4, Sptan1, Spty2d1, Sqor, Src, Srgn, Srp72, Srpk2, Srpra, Srr, Srsf5, Ss18l2, Ssbp1, Ssh2, Ssh3,
Ssr3, Ssr4, St13, St6galnac2, St6galnac4, St8sia1, Stag1, Stap1, Stap2, Stard3, Stat2, Stau2, Steap1, Stimate, Stk10, Stk11ip, Stk26, Stk32a, Stk35os1, Stn1, Stoml1, Stoml2, Stox1, Stpg2, STRA13,
Strada, Strip1, Strip2, Stt3a, Stx1a, Stx4a, Stxbp5l, Styx, Sucla2, Sugt1, Sun3, Suox, Supt16, Supt3, Supv3l1, Surf6, Sv2a, Swi5, Swt1, Syk, Syn1, Syn2, Sync, Syndig1l, Synpo2,
Syp, Sypl2, Syt2, Syt7, Syt9, Szt2, T2, Tacc2, Taf2, Taf3, Taf4b, Taf6, Taldo1, Tap1, Tasp1, Tatdn1, Tbc1d16, Tbc1d19, Tbc1d2, Tbc1d32, Tbc1d5, Tc2n, Tcam1, Tcea2, Tceal9,
Tcf15, Tcp11l1, TCTE3, Tctn1, Tctn2, Tdp1, Tdrd3, Tdrd5, Tdrkh, Tdrp, Tecpr1, Tedc1, Tef, Tefm, Tekt1, Tent5b, Terc, Tex22, Tex9, Tfcp2l1, Tfg, Tfip11, Tfpt, Tgfa, Tgfb1i1,
Tgfbr1, Tgm1, Them4, Thnsl1, Thoc1, Thra, Thsd1, Thtpa, Thumpd1, Thyn1, Tiam2, Ticam1, Tigar, Timcc, Timeless, Timm10b, Timm17b, Timm23, Timmdc1, Tirap, Tlcd2, Tle3, Tll1, Tlr3, Tm7sf2,
Tm9sf2, Tmc7, Tmco1, Tmco4, Tmed4, Tmed5, Tmed8, Tmeff2, Tmem106a, Tmem106c, Tmem108, Tmem109, Tmem117, Tmem126a, Tmem140, Tmem143, Tmem144, Tmem145, Tmem147, Tmem151a, Tmem170b, Tmem184b, Tmem185b, Tmem186, Tmem192,
Tmem200b, Tmem218, Tmem220, Tmem234, Tmem237, Tmem240, Tmem25, Tmem256, Tmem39b, Tmem43, Tmem44, Tmem51, Tmem51os1, Tmem52, Tmem60, Tmem62, Tmem63b, Tmem71, Tmem87a, Tmem87b, Tmem9, Tmem98, Tmie, Tmsb15b1, Tmsb15l,
Tmtc4, Tmx2, Tnfaip8l1, Tnfaip8l2, Tnfrsf10b, Tnfrsf13c, Tnfsf10, Tnfsf9, Tnk2, Tnpo2, Tomm40, Lcp1, Tpgs2, Tpp1, Tprg1l, Tprkb, Tradd, Trappc1, Trappc11, Trappc2, Trappc2b, Trerf1, Trim12a, Trim26, Trim3,
Trim32, Trim34a, Trim62, Trim9, Triobp, Trip12, Trip6, Trmt10a, Trmt1l, Trmt6, Trp53bp1, Trp53bp2, Trp53inp1, Trpc2, Trrap, Trub2, Tsc2, Tsen34, Tsn, Tspan2os, Tspan31, Tspan9, Tspyl2, Tsr1, Tssk6,
Ttc13, Ttc17, Ttc21b, Ttc27, Ttc28, Ttc32, Ttc33, Ttc34, Ttc39a, Ttc39b, Ttc8, Ttll1, Ttll3, Ttll5, Ttll7, Ttll9, Ttpa, Ttyh2, Tubb2b, Tubb3, Tubb6, Tuft1, Tulp3, Tvp23b, Twf2,
Twnk, Txndc16, Tyk2, Uaca, Uba5, Uba6, Ubald1, Ubap1, Ubash3b, Ube2d-ps, Ube2e2, Ube2f, Ube2t, Ube3b, Ubfd1, Ubn1, Ubr7, Ubtd2, Ubxn8, Ufsp2, Ugdh, Uggt2, Ulk4, Umad1, Unc5b,
Unc5c, Upf2, Upf3a, Uqcrh, Urah, Usb1, Usf2, Usp13, Usp22, Usp27x, Usp30, Usp34, Usp40, Usp43, Usp53, Uspl1, Utp14a, Utp20, Utp6, Uxt, Vamp1, Vcf2, Vdac1, Vdr, Vegfc,
Vgf, Vipr1, Vipr2, Vkorc1, Vkorc1l1, Vma12, Vma21, Vmn2r29, Vps25, Vps26c, Vps29, Vps35, Vps37a, Vps37d, Vps51, Vps53, Vsig10, Vstm5, Vwa1, Vwa8, Wars1, Was, Washc1, Washc3, Wdfy2,
Wdfy3, Wdfy4, Wdr19, Wdr25, Wdr26, Wdr3, Wdr31, Wdr35, Wdr36, Wdr38, Wdr54, Wfs1, Wif1, Wnt9a, Wsb2, Wwc1, Wwc2, Wwox, Xab2, Xaf1, Xkr4, Xkr8, Xpnpep3, Xrcc6, Yes1,
Yif1a, Yme1l1, Yod1, Ypel1, Yrdc, Ythdc2, Zbed5-ps, Zbtb12, Zbtb26, Zbtb6, Zbtb7c, Zbtb9, Zc2hc1a, Zc3h12a, Zc3h12b, Zc4h2, Zcchc17, Zcchc9, Zdhhc1, Zdhhc16, Zdhhc3, Zdhhc8, Zdhhc9, Zeb1os1, Zfp1006,
Zfp105, Zfp108, Zfp114, Zfp119a, Zfp133-ps, Zfp143, Zfp169, Zfp174, Zfp182, Zfp184, Zfp185, Zfp2, Zfp202, Zfp235, Zfp3, Zfp30, Zfp300, Zfp316, Zfp319, Zfp37, Zfp389, Zfp41, Zfp428, Zfp429, Zfp433,
Zfp438, Zfp444, Zfp449, Zfp457, Zfp458, Zfp459, Zfp472, Zfp493, Zfp52, Zfp523, Zfp524, Zfp551, Zfp558, Zfp560, Zfp563, Zfp566, Zfp572, Zfp575, Zfp579, Zfp580, Zfp597, Zfp607a, Zfp61, Zfp612, Zfp618,
Zfp619, Zfp64, Zfp641, Zfp647, Zfp65, Zfp653, Zfp661, Zfp677, Zfp688, Zfp69, Zfp709, Zfp729a, Zfp758, Zfp759, Zfp768, Zfp773, Zfp777, Zfp781a, Zfp783, Zfp787, Zfp788, Zfp809, Zfp81, Zfp825, Zfp839,
Zfp84, Zfp846, Zfp85os, Zfp872, Zfp873, Zfp879, Zfp93, Zfp933, Zfp934, Zfp935, Zfp939, Zfp94, Zfp944, Zfp946, Zfp947, Zfp952, Zfp959, Zfp960, Zfp963, Zfp97, Zfp974, Zfp975, Zfp976, Zfp983, Zfr2,
Zfyve16, Zfyve27, Zfyve28, Zhx1, Zkscan16, Zkscan2, Zkscan6, Zmat3, Zmym4, Zmym6, Zmynd10, Zmynd15, Znhit3, Zpbp2, Zrsr2, Zswim5, Zswim6, Zup1, Zyg11b

Gene list: H3K4me3 erythroblast mm9
